Motor Cortex-cluster-SST+ CCNJL+ Layer 1-2 GABAergic Neuron
Homo sapiens, Enrichr library Azimuth 2023

Set type: marker genes of a cell type
Resource: https://azimuth.hubmapconsortium.org/

Genes (9):
- CMTM8 (CKLF like MARVEL transmembrane domain containing 8)
- SST (somatostatin)
- MYO5B (myosin VB)
- CCNJL (cyclin J like)
- DKK2 (dickkopf Wnt signaling pathway inhibitor 2)
- ALCAM (activated leukocyte cell adhesion molecule)
- ALK (ALK receptor tyrosine kinase)
- TMEM132C (transmembrane protein 132C)
- ERBB4 (erb-b2 receptor tyrosine kinase 4)
